MBNL2 (muscleblind like splicing regulator 2)
Homo sapiens, ChEA3 tissue library, all tissues

Content: genes co-expressed with the factor in samples of this tissue

Co-expressed genes (300):
KLF9, SPTBN1, RAPGEF5, IL6ST, MTURN, SEPTIN4, MTUS1, ARHGEF12, IDS, NR1D2, TPPP, GABRA1, PKP4, SECISBP2L, RASGRF1, ERMN, EFR3A, PLP1, SASH1, BMPR2, LGI3, ZNF365, KIF13A, DST, ATP2B2,
TEK, SLC6A17, ABLIM1, PRNP, AK5, MBP, SYNJ2, MAP1A, GPRC5B, SORT1, MOBP, KCNA2, FAIM2, SNAP25, NDRG2, FMNL2, GASK1B, DNAJC6, PLEKHB1, ARHGAP29, TEF, CLEC14A, PEX5L, NPTN, SPOCK1,
BCL2L2, ABCA8, GNG12, LYNX1, SLC1A2, ITGAV, FGF1, MAP4, DAAM2, SV2B, CSRP1, ITPRID2, CHN1, OPALIN, KCNMA1, DBNDD2, TMEM144, CLCN3, RAPGEF4, SYNPO, LPAR1, NR1D1, DOCK9, PRRG1, ZCCHC24,
PREPL, ANKRD34A, CPEB4, KCNJ9, EPS15, SLMAP, IGIP, SLC12A5, NCKAP1, CAST, ABCA2, VSNL1, TGFBR2, ATP1B1, HIPK2, PHYHIP, EPAS1, TJP1, UBR3, TACC1, SEPTIN8, SPTAN1, JCAD, CD59, STXBP1,
NFAT5, CAMK2A, CARNS1, SERINC3, RHOJ, CPLX2, ENDOD1, RTN4, PRKCE, ARHGAP21, PDE1C, SAMD4A, DDR2, LAMP2, TUBB4A, DNM1, KCNC1, TMEM106B, PPP2R2C, NCDN, COBL, GABRD, MYRF, CRIM1, MAG,
DIRAS2, RORA, RAP1GAP, PURA, GAS7, STARD13, EPB41L1, SYN2, TNS1, ZBTB38, CPE, TMOD2, DNM3, GRIN1, SETD7, SCN2B, KIF5A, TANC1, CADPS2, SCN1B, NACC2, AKAP11, SPTBN4, PPP3R1, SLC35F5,
GLS, PACSIN1, TEAD1, BTBD3, NEK7, RP11-65E22.2, SLC17A7, PLEKHH1, KCNS1, SGMS2, OSMR, PER3, ZBTB4, ARHGEF37, KCNA1, CREB3L2, PTPRM, GNAO1, BPNT2, SYN1, CDC50A, LONRF2, BHLHE41, ATP2B4, SORBS1,
ASPH, LAMA4, GABRA4, IGKJ3, ARHGAP5, SH3D19, CLIP1, SNCB, PARVA, S100B, SPRYD3, EDIL3, WNK1, PRKAR1A, PSD3, YPEL2, TP53INP2, EXOC6B, TRAM1, CNP, OSBPL1A, GABARAPL1, FKBP9, MTND5P2, PTPRK,
TMEM235, ZFYVE9, TOM1L2, ITPR1, PLVAP, IGKV1-39, KCNT1, FNDC3B, ITGA1, BLTP1, DTNA, GPR37, CTIF, RAB6A, THRA, WDFY3, SLK, STX1B, NAPB, OPTN, DLG1, ATP1A3, KIF5B, DOCK3, PTGDS,
SYT7, DEPP1, GRIN2A, KIAA0513, ATP2A2, PTPRB, ATL3, HLF, AFF4, ERRFI1, AQP4, LMO7, CALM1, ROCK2, STOM, MICAL2, ADGRF5, CPLX1, MYO5A, ARFGEF2, DKK3, LAMB1, EFCAB14, ANKH, HTR2B,
PAQR6, ELL2, SLC38A2, CBLN3, CLDN5, MRTFB, YWHAH, ATP9A, GABRG2, DLC1, SCN4B, ZMYND11, CAMK2B, TSC22D1, NFASC, MXRA7, ATP1A2, NPTX1, LANCL1, NDRG4, PNMA8B, SLC6A7, AHCYL1, HPCAL4, SNAP91,
RAB5B, PCDHGC5, MOG, ANO6, HSPA2, CDK18, LIMCH1, WASL, NF1, MFSD6, MYO1B, IGHV3-30, RPH3A, ADAM22, VPS13D, NDFIP2, CERCAM, SCARB2, COBLL1, GLRB, CNTNAP1, AQP1, MAOB, DSTN, CNTNAP4
